Organism: Xenopus tropicalis
Source: Gene Ontology annotations
Aspect: molecular function
Evidence codes: IBA biological aspect of ancestor; IEA electronic annotation

Genes annotated directly (2):
- atp13a1 (ATPase type 13A1): enables, IBA
- atad1 (ATPase family, AAA domain containing 1): enables, IEA

GO term: membrane protein dislocase activity
The activity of removing a protein from a membrane, by binding to a transmembrane helical fragment of a tail-anchored protein and releasing it from the the hydrophobic region of one or both lipid bilayers. The reaction is driven by ATP hydrolysis.
Identifier: GO:0140567
Parent terms: is a protein carrier activity; is a ATP-dependent activity
